Compound: PD243267
Species: Homo sapiens
Database: Probes & Drugs

Targets (4):
- NPC1 (NPC intracellular cholesterol transporter 1): biochemical pActivity 5.4
- RAB9A (RAB9A, member RAS oncogene family): biochemical pActivity 5.55
- RORC (RAR related orphan receptor C): biochemical pActivity 4.8
- SMN1 (survival of motor neuron 1, telomeric): biochemical pActivity 4.65
